Relations of Homo sapiens MIX23 in curated interaction databases, through Pathway Commons

MIX23 interacts with AFG3L2 (BioGRID) [PMID 27499296]; AIFM1 (IntAct/BioGRID) [PMID 29568061, 34079125]; CEP19 (IntAct/BioGRID) [PMID 30021884]; CHCHD4 (IntAct) [PMID 26387864]; COX14 (IntAct/BioGRID) [PMID 29568061]; COX4I1 (IntAct/BioGRID) [PMID 29568061, 34079125]; CYCS (BioGRID) [PMID 27499296]; DNAJC19 (BioGRID) [PMID 27499296]; ECH1 (BioGRID) [PMID 27499296]; ELAVL1 (BioGRID) [PMID 19322201]; FUBP1 (BioGRID) [PMID 26344197]; HSPA9 (BioGRID) [PMID 26344197]; HTRA2 (IntAct/BioGRID) [PMID 31617661]; IKBKE (IntAct) [PMID 17353931]; IMMP1L (IntAct/BioGRID) [PMID 31617661]; IMMP2L (IntAct/BioGRID) [PMID 31617661]; LACTB (IntAct/BioGRID) [PMID 31617661]; MTFMT (BioGRID) [PMID 27499296]; OMA1 (IntAct/BioGRID) [PMID 31617661]; PAM16 (BioGRID) [PMID 27499296]; PARL (IntAct/BioGRID) [PMID 31617661]; PCBP2 (BioGRID) [PMID 26344197]; PHB2 (BioGRID) [PMID 34079125]; PITPNA (BioGRID) [PMID 26344197]; RACK1 (BioGRID) [PMID 26344197].
MIX23 interacts with SCO1 (IntAct/BioGRID) [PMID 29568061]; SFXN1 (IntAct/BioGRID) [PMID 29568061, 34079125]; SHMT2 (BioGRID) [PMID 22658674]; SLC25A12 (BioGRID) [PMID 32877691]; STAMBP (BioGRID) [PMID 26344197]; TIAL1 (BioGRID) [PMID 26344197]; TRIM67 (BioGRID) [PMID 36215168]; UBE2D2 (BioGRID) [PMID 26344197]; YME1L1 (IntAct/BioGRID) [PMID 31617661]; ZRANB1 (BioGRID) [PMID 35944360].